# growth in exponential phase: decreased rate

Organism: Nakaseomyces glabratus CBS 138
Source: Candida Genome Database phenotype annotations

Growth in liquid culture during the exponential phase.

Genes whose perturbation gives this phenotype (4):
- ANP1 (Anp1p): null, haploid, classical genetics, liquid YPD at 37 deg PMID:23720756
- ERG6 (sterol 24-C-methyltransferase): unspecified, haploid, classical genetics PMID:17158937
- MNN11 (alpha-1,6-mannosyltransferase): null, haploid, classical genetics, liquid YPD at 37 deg PMID:23720756
- MNN2 (alpha-1,2-mannosyltransferase MNN2): null, haploid, classical genetics, liquid YPD at 37 deg PMID:23720756
